GO term: vacuolar acidification
Species: Gallus gallus
Database: Gene Ontology annotations
Description: Any process that reduces the pH of the vacuole, corresponding to an increase in hydrogen ion concentration.
Identifier: GO:0007035
Parent terms: is a intracellular pH reduction
Child terms with annotated genes: lysosomal lumen acidification (11)
Aspect: biological process
Evidence codes: IBA biological aspect of ancestor

Genes annotated directly: involved in, IBA (8):
- ATP6V0A4 (ATPase H+ transporting V0 subunit a4)
- ATP6V0A2 (ATPase H+ transporting V0 subunit a2)
- ATP6V1D (ATPase H+ transporting V1 subunit D)
- ATP6V1B2 (ATPase H+ transporting V1 subunit B2)
- ATP6V0A1 (ATPase H+ transporting V0 subunit a1)
- ATP6V0D2 (ATPase H+ transporting V0 subunit d2)
- TCIRG1 (T-cell immune regulator 1, ATPase H+ transporting V0 subunit a3)
- ATP6V0D1 (ATPase H+ transporting V0 subunit d1)

Further genes annotated to more specific terms (11):
- A0A8V0ZVA9
- ATP6AP2 (ATPase H+ transporting accessory protein 2)
- ATP6V1H (ATPase H+ transporting V1 subunit H)
- CLN5 (ceroid-lipofuscinosis, neuronal 5)
- CLN6 (ceroid-lipofuscinosis, neuronal 6, late infantile, variant)
- LAMP1 (lysosomal associated membrane protein 1)
- LAMP2 (lysosomal associated membrane protein 2)
- PPT1 (palmitoyl-protein thioesterase 1)
- TMEM199 (transmembrane protein 199)
- TMEM9 (transmembrane protein 9)
- VMA21 (VMA21 vacuolar H+-ATPase homolog (S. cerevisiae))
